LINC01675
Homo sapiens, Enrichr library lncHUB lncRNA Co-Expression

Set type: genes whose expression correlates most with the named gene across public RNA-seq samples
Resource: https://amp.pharm.mssm.edu/lnchub/

Genes (100):
ETFB, FAM47A, PAN2, NR1I3, UGT1A4, PCYT2, CCR3, UQCRQ, AQP9, CCL16, CCSER1, TMCO6, UGT1A5, PSME2, HPR, UGT1A9, APCS, C8G, MBNL3, UGT1A8, HTATIP2, IGFLR1, TIMM8A, MGST2, SERPINC1,
ZNF511-PRAP1, UGT2B15, ACSM6, IKBKG, UGT1A6, GCNT4, UBD, RNF128, IQCM, PSMB9, CPB2, AMBP, CES1, CCL15, GSDMD, UGT1A3, OSGIN1, SLA2, ACOX1, FSCB, HP, C4BPB, C2, HSD11B1, ITIH3,
APOC4-APOC2, PROC, ATF7IP2, APOC4, ANGPTL3, APOA2, MASP2, FUOM, APOC1, UGT2B4, SPAM1, FBXW10, MTTP, CFHR2, TEX47, GPC3, C17orf100, PTGR1, LIMD1, PPARG, GOLT1A, LEAP2, UGT1A7, TAMM41, NPB,
TOMM40L, APOC2, PRAP1, CD200R1L, ADCY10, ASIC5, ACOT6, UGT1A1, PM20D1, AADAC, GABRR3, SCLY, ACER2, RABEPK, MAT1A, ADH6, RTP3, ALDH1L1, UGT1A10, AKR1C4, FBXW10B, CFHR5, ITIH1, ZNF91, HJV
